# LINC01554 (long independently transcribed non-coding RNA 1554)

Organism: Homo sapiens
Source: LncTarD

Positively regulated targets (1):
- G3BP2 (G3BP stress granule assembly factor 2): Esophagus squamous cell carcinoma, cell migration(-);cell invasion(-); PMID 34782720

Negatively regulated targets (1):
- PKM (pyruvate kinase M1/2): Hepatocellular carcinoma, ubiquitination, AKT/mTOR signaling pathway(-);tumorigenesis(-); PMID 30809309
